Disease: Short femoral neck
Species: Homo sapiens
Database: DisGeNET, all sources
UMLS: C1836184
Class: Finding

Score 0.1 to 0.3 (31):
BMPR1B, CFAP410, RUNX2, CHD4, COL2A1, COMP, FGFR3, FN1, IHH, MATN3, MMP9, PIK3C2A, PEX5, TRAPPC2, SHOX, CHST3, IFT140, POP1, EXOC6B, POC1A, NANS, TRPV4, XYLT1, DDRGK1, CTC1,
SLC10A7, RSPRY1, TMEM67, SLC39A13, CANT1, B3GALT6
